PMC2134838__F2
Homo sapiens, Harmonizome dataset PFOCR Pathway Figure Associations 2023

ALTERNATE ROUTES FOR DRUG DELIVERY TO THE CELL INTERIOR (Pathway Figure Optical Character Recognition, )

Study: PMC2134838
Link: https://pfocr.wikipathways.org/figures/PMC2134838__F2.html
Set type: pathway

Genes (7):
- VAMP3 (vesicle associated membrane protein 3)
- CAT (catalase)
- YKT6 (YKT6 vesicular SNARE protein)
- VTI1A (vesicle transport through interaction with t-SNAREs 1A)
- RAB6A (RAB6A, member RAS oncogene family)
- VAMP4 (vesicle associated membrane protein 4)
- GPI (glucose-6-phosphate isomerase)
